# 1-phosphatidyl-1D-myo-inositol 4,5-bisphosphate metabolic process

Organism: Sus scrofa
Source: Gene Ontology annotations
Aspect: biological process
Evidence codes: IEA electronic annotation

The chemical reactions and pathways involving 1-phosphatidyl-1D-myo-inositol 4,5-bisphosphate.

Genes annotated directly (1):
- PITPNM1 (phosphatidylinositol transfer protein membrane associated 1): involved in, IEA

Further genes annotated to more specific terms (6):
PIP4K2A, PIP4K2B, PIP4K2C, PITPNC1, PITPNM2, SYNJ1

Identifier: GO:1902633
Synonyms: 1-phosphatidyl-1D-myo-inositol 4,5-bisphosphate metabolism
Parent terms: is a glycerophospholipid metabolic process
Child terms with annotated genes: 1-phosphatidyl-1D-myo-inositol 4,5-bisphosphate catabolic process (1); 1-phosphatidyl-1D-myo-inositol 4,5-bisphosphate biosynthetic process (5)
